GO term: microtubule
Species: Candida dubliniensis CD36
Database: Gene Ontology annotations
Description: Any of the long, generally straight, hollow tubes of internal diameter 12-15 nm and external diameter 24 nm found in a wide variety of eukaryotic cells; each consists (usually) of 13 protofilaments of polymeric tubulin, staggered in such a manner that the tubulin monomers are arranged in a helical pattern on the microtubular surface, and with the alpha/beta axes of the tubulin subunits parallel to the long axis of the tubule; exist in equilibrium with pool of tubulin monomers and can be rapidly assembled or disassembled in response to physiological stimuli; concerned with force generation, e.g. in the spindle.
Identifier: GO:0005874
Synonyms: microtubuli; microtubulus
Parent terms: is a polymeric cytoskeletal fiber; part of microtubule cytoskeleton
Child terms with annotated genes: spindle microtubule (10); nuclear microtubule (1); cytoplasmic microtubule (6); post-anaphase array microtubule (1); microtubule end (4)
Aspect: cellular component
Evidence codes: IEA electronic annotation

Genes annotated directly (3):
- TUB1 (alpha-tubulin): located in, IEA
- TUB2 (beta-1 tubulin): located in, IEA
- TUB4 (gamma-tubulin): located in, IEA

Further genes annotated to more specific terms (9):
MAD2, KIP2, CD36_34770, CST20, SPC19, CD36_87640, CD36_10560, KAR3, SPC34
